# HCC1937

Organism: Homo sapiens
Source: Harmonizome dataset CCLE Cell Line Gene CNV Profiles
Set type: cell line
Association: gene-cell line associations by copy number variation of gene across cell lines
Measurement: copy number variation by microarray

High copy number (1021):
OPA1, LOC647323, DPPA2P3, GUSBP15, GTF2H2B, SMA4, SERF1A, SERF1B, SMN2, SMN1, CFAP91, COX17, POPDC2, PLA1A, ARHGAP31, CD80, TMEM39A, TIMMDC1, POGLUT1, ADPRH, MIR4453HG, MIR4453, FBXW7, LOC146481, LOC100130700,
LOC283914, NAPSA, KCNC3, KLK5, KLK6, KLK7, KLK4, MYH14, KLK8, KLK9, KLK12, KLK10, KLK11, CTU1, SIGLEC7, SIGLEC17P, CD33, SIGLECL1, SIGLEC8, KIR3DL1, CCDC150, LOC100130452, ZNF623, KLK3, NRBP2,
PUF60, MIR937, KLKP1, SCRIB, KLK2, MIR4664, SACK1H, IQANK1, GPR32, SNORD88C, TMEM277P, SNORD88A, SNORD88B, KLK1, ACP4, C19orf48P, CNTNAP3B, CCDC166, LINC02878, MAPK15, MYBPC2, LRRC4B, ASPDH, JOSD2, SYT3,
EMC10, NR1H2, POLD1, GARIN5A, SPIB, NAPSB, SNAR-F, C19orf81, KLK14, KLK13, SIGLEC9, IGLON5, CLDND2, C19orf84, VSIG10L, ETFB, NKG7, LIM2, SIGLEC10, LOC100129083, CEACAM18, CASC16, C2orf66, GTF3C3, STK17B,
PGAP1, EPPK1, MIR661, CLEC11A, SHANK1, ZNF34, ZNF251, PPP1R16A, LRRC24, LRRC14, C8orf82, ARHGAP39, RECQL4, SLC33A2, GPT, LINC01530, ZNF707, PYCR3, TIGD5, GSDMD, MAFA, ZC3H3, RHPN1, RHPN1-AS1, SCX,
HSF1, BOP1, DGAT1, CATSPERQ, SCRT1, SLC52A2, FBXL6, NAPRT, MROH6, SLC39A4, VPS28, CPSF1, MIR939, MIR1234, ADCK5, EEF1D, IRX3, DNAH7, SIGLEC6, SIGLEC12, LOC643802, TOX3, AKTIP, SALL1, EXOSC4,
SHARPIN, MAF1, CYC1, WDR97, GRINA, GPAA1, PARP10, SPATC1, OPLAH, PLEC, TONSL, SLC39A10, FOXH1, KIFC2, FCAR, MOB4, HSPD1, HSPE1-MOB4, HSPE1, COQ10B, SF3B1, ZNF517, RPL8, COMMD5, ZNF7,
ZNF250, C8orf33, ZNF16, ZNF175, GFUS, LILRP2, CNEP1R1, HEATR3, IRX5, CRNDE, ZNF749, ZNF17, VN1R1, ZNF667-AS1, ZNF471, ZNF304, TRAPPC2B, ZNF547, ZNF543, ZNF548, BIRC8, FAM90A27P, PEG3-AS1, PEG3, MIMT1,
ZNF460, CES1, RPGRIP1L, IRX6, MMP2, CAVIN2, PCGEM1, MROH1, HGH1, NCR1, NLRP7, MECOM, ZFTRAF1, SIGLEC5, HECW2, LILRB1, LILRB4, ZNF134, ZNF530, ZNF154, CBLN1, ZNF586, ZNF671, ZNF551, ZNF776,
C16orf78, ZNF416, ZIK1, ZNF773, ZNF550, ZNF417, MARS2, ZNF419, TMED10P1, ZNF772, ZNF252P-AS1, ZNF252P, RFTN2, ZNF696, ZFP41, GLI4, CYLD, LINC00919, LINC02911, NOD2, SNX20, TOP1MT, ZNF544, ZNF835, SMIM17,
KIR2DL4, ZIM2, ANKRD44, ZNF667, VN1R4, VN1R2, AURKC, ZNF805, ZNF845, ZNF677, ZNF765, ZNF525, ZIM3, DUXA, LPCAT2, CAPNS2, TMEFF2, FKBP1AP1, ZNF587B, ZNF587, ZNF814, ZNF552, USP29, FTO, GUSBP9,
ZNF329, ZNF274, ZSCAN1, LILRA1, ZNF135, ZNF211, ZSCAN4, NLRP2, NKD1, ZNF8, CHD9, KLK15, ZFP28, LOC646862, ZNF584, PLCL1, ADCY7, BRD7, MIR581, TENT4B, NLRP5, ZNF542P, ZNF582, ZNF582-DT, ZNF583,
ZNF264, ZSCAN22, MIR4754, ZNF497, A1BG-AS1, A1BG, ZNF837, SLC6A2, CES1P2, N4BP1, ZNF628, NAT14, SHISA7, UBE2S, ISOC2, ZSCAN18, TPM3P9, GP6, LOC100128398, LAIR2, PYDC2, LILRA2, KIR3DX1, ZNF418, ZNF549,
BOLL, SLC27A5, ZBTB45, TMEM86B, PPP6R1, HSPBP1, ZNF132, GMNC, VSTM1, TMEM150B, BRSK1, RPL28, TARM1, IL11, KMT5C, COX6B2, TMEM238, GARIN5B, TMEM190, ZNF470, OSCAR, CDH12, ZSCAN5B, GALP, ZNF444,
CCDC50, EPS8L1, ZNF423, RDH13, ZNF813, UTS2B, ZNF761, SBK2, SBK3, OSTN, ZNF579, FIZ1, SSC5D, ZNF256, MIR125A, MIR99B, MIRLET7E, SPACA6, CD2AP, C19orf18, ZNF606, SIAH1, LOC100507577, LONP2, SHCBP1,
ADGRF2P, GAB1, LSG1, FAM43A, ZNF324, ZNF446, ZNF324B, CENPBD2P, CHMP2A, TRIM28, UBE2M, MYADM, ZNF71, NDUFA3, NLRP8, TNNT1, PTPRH, DNAAF3, SYT5, TNNI3, NLRP13, ZNF787, LINC00273, XXYLT1, TMEM207,
CLDN16, ZNF766, MIR643, ZNF480, LAIR1, ZNF524, NETO2, LILRA4, ABCC11, ABCC12, ATP13A3, GP5, ATP13A3-DT, CPN2, LRRC15, LINC00887, HES1, ZNF865, LILRB5, ZNF610, CACNG6, CACNG8, MIR935, CLDN1, MIR4797,
DLG1-AS1, LILRA5, CDC42EP5, LENG9, HNRNPA1P10, TMC4, CNOT3, LENG1, TFPT, PRPF31, MBOAT7, LENG8, HAS1, FPR1, CCDC106, ZNF581, ZNF580, U2AF2, MZF1, LOC100131691, TSEN34, ZNF784, NLRP4, NLRP11, LOC100507391,
LILRB2, DPRX, LOC284379, MIR517B, MIR520G, MIR520D, MIR516B1, MIR518A2, MIR517C, MIR518D, MIR522, MIR521-1, MIR518A1, MIR519A1, MIR527, MIR520H, MIR516A1, MIR518E, PAK2, SENP5, CEP19, PIGX, SNAR-I, MELTF-AS1, HDIP1,
MIR1323, MIR498, MIR512-2, MIR512-1, MIR520E, MIR519E, MIR515-1, MIR515-2, MIR523, MIR525, MIR520C, MIR520A, MIR521-2, MIR519D, MIR526A1, MIR524, MIR520F, MIR517A, MIR520B, MIR518C, MIR518B, MIR518F, MIR526B, MIR1283-1, MIR519C,
DNAJA2, PPP1R12C, ZSCAN5A, TMEM44-AS1, TMEM44, ADGRF4, OPN5, PPP2R1A, ZNF611, ZNF600, ZNF83, ZNF137P, ZNF701, ZNF880, ZNF528, CACNG7, PRKCG, GPT2, MYLK3, VPS35, ORC6, BDH1, PCYT1A, LINC00885, TM4SF19,
DYNLT2B, TM4SF19-DYNLT2B, SLC51A, IL1RAP, ZDHHC19, FYTTD1, MELTF, RNF168, UBXN7, SMCO1, WDR53, MIR1283-2, MIR516A2, MIR519A2, ANKRD26P1, MIR4752, ZNF331, MIR516B2, MIR526A2, P3H2, NRROS, TTYH1, NCBP2AS2, NCBP2, PIGZ,
ZNF320, MUC4, LOC642366, MIR519B, ZNF836, FPR2, NSMCE4A, PTCHD4, ARMC5, ZNF843, COX6A2, ITGAD, TGFB1I1, SLC5A2, LILRA3, ZNF267, NLRP12, MIR372, MIR373, MIR371B, MIR371A, RPS9, MIR3941, PLEKHA1, ARMS2,
ZNF534, ITFG1, LRCH3, EPN1, MIR922, ZNF808, ZNF577, RPL35A, TACC2, NDUFS4, ZNF816, ISL1, ACAP2, MGC2889, FST, PLAAT1, ATP13A5, MOCS2, LOC257396, ITGAX, ITGAM, BCKDK, AHSP, PYDC1, YBX3P1,
PRSS8, PYCARD, FUS, PRSS36, KAT8, TRIM72, RUSF1, CLUHP3, KRABD5, MIR944, ZNF702P, RUBCN, BTBD16, HTRA1, FPR3, ATE1, ZNF613, ZNF578, LMLN, INSYN2A, PRSS53, ZNF646, VKORC1, ZNF668, C10orf90,
FANK1, LOC100862671, SLC7A5P1, SPN, QPRT, C10orf88, CUZD1, FAM24B, LOC399815, FAM24B-CUZD1, TNK2, ZNF616, ZNF649, ZRANB1, MIR4296, DRC9, FAM53B, CTBP2, PRL, ZNF816-ZNF321P, TEX36-AS1, TEX36, C10orf120, FGFR2, MIR378C,
DMBT1L1, ANKRD18DP, NLRP9, STX4, NPS, MIR4484, DHX32, BCCIP, MKI67, SNHG8, SNORA24, C16orf54, ZNF321P, OAT, ZG16, KIF22, MAZ, PRRT2, IKZF5, PSTK, KIR3DL3, FAM24A, TLCD3B, FIMP1, ALDOA,
DOC2A, HIRIP3, MGMT, INO80E, TAOK2, TMEM219, PELO, NKX1-2, LHPP, NBAT1, LOC613037, CORO1A, ZNF841, ZNF614, ZNF350, OPA1-AS1, RNA5SP411, LOC730183, NDST3, ARL15, FOXI2, FLJ37035, LOC283038, CTF1, FBXL19-AS1,
BCL7C, MIR762, MIR4519, UROS, MMP21, ORAI3, HSD3B7, STX1B, SETD1A, FBXL19, UBE2MP1, DIPK2A, TPRG1-AS2, ZNF629, PHKG2, RNF40, CFAP119, PRSS12, TPRG1, EEF1AKMT2, BUB3, HMX2, CDIPTOSP, CDIPT, PAGR1,
MVP, SEZ6L2, HMX3, ASPHD1, EBF3, MIR4297, FGF12, ACADSB, GDPD3, MAPK3, YPEL3, TBX6, PPP4C, KCTD13, ITGA1, GLRX3, LILRB3, ITGA2, ADAM12, BNIP3, ZNF28, PPP2R2D, CTAGE7P, C10orf143, FBRS,
SNORA30, SRCAP, LILRA6, LINC02167, CLRN3, EDRF1, GNAO1-AS1, TIMM23, LOC283856, RPS5, CHST15, LANCL3, GPR26, SMG1P5, CPXM2, KIR2DL3, ZNF432, LINC01164, SLC9A9-AS1, ZNF615, PTPRE, MIR3935, CPNE2, CETP, NLRC5,
SAMD1, PRKACA, LOC113230, RLN3, MIR548AE2, DPYSL4, HERPUD1, CD2BP2, SLC12A3, ZNF785, ZNF764, ZNF688, ZNF689, MIR138-2, APOOP5, NKX6-2, ATP13A4, OR10H5, OR10H1, CFC1, CES5A, NDUFB7, MIR639, DNAJB1, TECR,
KIFC3, MT1F, MT1B, MT1X, MT1H, MT1G, MT1IP, PALM3, ASF1B, COQ9, POLR2C, DOK4, IL27RA, PWWP2B, FBXO45, LINC02870, CCDC102A, DOCK1, CCL17, CIAPIN1, CCL22, CX3CL1, UCA1, STK32C, MSMB,
NUP93, PRRG1, JAKMIP3, NCOA4, ABRAXAS2, CLEC17A, CASC15, SPMIP8, CYP4F24P, MT3, MT4, AMFR, NUDT21, OGFOD1, BBS2, MT2A, MT1L, MT1M, MT1E, MT1A, MT1DP, MT1JP, CYP4F11, ADGRG5, KATNB1,
PTGER1, DCTPP1, SEPHS2, GIPC1, ZNF468, LRRC27, PSME3IP1, OR10H4, CYP4F2, USB1, ZNF319, MMP15, CFAP263, CFAP20, RFX1, DCAF15, TBC1D10B, TCERG1L, ZIC4, ZIC1, GPR148, AMER3, ZNF747, ZNF768, OR7C1,
ZNF333, ZNF511, TUBGCP2, ADAM8, VENTX, MIR202, KNDC1, UTF1, ADGRA1, PHKB, INPP5A, CYP4F3, ARL2BP, RBL2, RSPRY1, OR10H3, ADGRL1, LOC100507373, GNAO1, DRC7, PARP8, EMB, CNGB1, SEPTIN1, MYL11,
ZNF771, CFAP46, MIR548AQ, MIR4518, PRSS54, PODNL1, SETD6, CSNK2A2, NDRG4, GINS3, SNORA50A, SNORA46, ITGAL, OR7A17, OR7A5, OR7A10, ADGRE2, CALY, FUOM, PRAP1, PRR14, ZNF490, CYP4F8, SLC38A7, PLLP,
LINC01168, CES2, PKN1, TP63, ADGRG3, ADGRG1, CYP4F30P, APOD, ZNF48, PDP2, CA7, FRG2B, CES3, PLOD2, GOT2, RASAL3, CIAO2B, CDH16, RRAD, TFRC, OR10H2, CC2D1A, GSTM2, DLG1, MIR3944,
ECHS1, PAOX, MB21D2, CYP4F22, PGLYRP2, CNOT1, PLSCR4, IWS1, PLSCR2, PLSCR5, ERCC3, CYP27C1, MAP3K2, PROC, MIR4783, NAE1, MIR570, EPHX3, BRD4, WIZ, MIR1470, AKAP8L, AKAP8, OR7C2, RAB6C,
RAB6C-AS1, LOC389033, CPA3, CPB1, GYPC, HS6ST1, ADGRE5, MIR181D, MIR181C, BRME1, NANOS3, DMBT1, MIR24-2, MIR27A, MIR23AHG, MIR23A, C19orf53, AGTR1, P2RY13, GOLGA6L9, RPS17, PLSCR1, CDH11, CDH5, LINC00920,
SDHAP2, LINC00922, PPP1R2, ZNF791, UGGT1, TK2, MIR548W, CMTM2, CMTM3, CKLF, CMTM1, CKLF-CMTM1, SLC1A6, AGAP4, SIAH2, AGAP6, UBE2Q2P2, MRI1, YJU2B, ZSWIM4, ADGRE3

Low copy number (1020):
CPEB1, UBE2D1, STX18-AS1, FAM25A, NUTM2A, PAQR5, MAST2, GLUD1, VEZT, FGD6, PROM1, GSTA1, LOC439994, FAM74A4, PARS2, GBX2, LINC00933, SNCG, LOC283692, ZSCAN2, RBFA, ALPK3, AGBL1-AS1, EIF4E3, WDR73,
SEC11A, ADIRF, MMRN2, WHAMM, NMB, ANXA2P3, AGAP11, LOC338963, MIR4515, FSD2, ASB18, RTN4, RAMAC, SCARNA15, CSRP3, E2F8, TM6SF1, UBE2Q2P1, HDGFL3, AP3B2, C15orf40, SCAND2P, BNC1, AGAP1, LINC00052,
NTRK3-AS1, MRPS11, MRPL46, AEN, MIR1179, DET1, MIR3529, MIR7-2, MIR9-3HG, RLBP1, RHCG, FANCI, ABHD2, POLG, MIR9-3, ISG20, LOC283693, LINC01107, PJA2, ASB1, PAWR, PP14571, MIR149, MIR554, CGN,
ANXA9, CDC42SE1, BNIPL, C1orf56, MLLT11, MINDY1, TIPE2, TNFAIP8L2-SCNM1, SEMA6C, VPS72, SCNM1, LYSMD1, TMOD4, PSMD4, RFX5, ZNF687, PI4KB, GABPB2, PIP5K1A, H3C13, SELENBP1, DNM1P41, GOLGA6L5P, AGXT, MAB21L4,
STK25, LOC200772, RNPEPL1, BOK, THAP4, SEPTIN2, ANO7, ATG4B, PDCD1, RTP5, HDLBP, KLHL25, MIR1276, OTUD7B, MTMR11, SF3B4, SV2A, BOLA1, H2BC21, H2AC21, H2AC20, PRPF3, MCL1, CTSS, ECM1,
ADAMTSL4, FALEC, MIR4257, ENSA, CTSK, GOLPH3L, TARS2, PLEKHO1, CERS2, H2BC20P, GUCY1B2, NEU4, MIR4441, FCGR1A, RPTN, S100A10, TCHHL1, S100A11, C2CD4D, THEM5, THEM4, LOC100132111, LINGO4, RIIAD1, OAZ3,
CELF3, DUSP28, GPHRB, GJA8, PDIA3P1, PRKAB2, CHD1L, HYDIN2, PEX11B, RBM8A, GNRHR2, HJV, ITGA10, TXNIP, POLR3GL, ANKRD34A, LIX1L, FLG, SETDB1, NUDT17, PIAS3, POLR3C, MGC16025, MDGA2, SH3GL3,
MIR548AP, NUTM2D, FAM245A, DRC11, COPS8, ACKR3, PDE8A, LOC150935, CNTN3, SLC38A3, GNAT1, SEMA3F, B4GALT6, SLC25A52, COL6A3, PRLH, RAB17, TRAPPC8, RNF125, RNF138, LOC643387, HES6, PER2, ESPNL, SCLY,
LOC151174, IFT54, MIR5087, SSBP3, POGZ, PIP, TAS2R39, MIR4678, MINPP1, HORMAD1, CAPN10, GPR35, MTERF4, PPP1R7, OR6B2, OR6B3, PRR21, D2HGDH, GAL3ST2, ZNF271P, ZNF24, CIART, C1orf54, ZNF396, ANP32E,
CA14, APH1A, INO80C, RPRD2, NDUFA10, MIR3975, MIR187, C18ORF21, PTEN, KLLN, FLG2, TCHH, TUFT1, MRPL9, LCE2D, LCE3A, CD160, GPHRA, ACP6, GALNT1, FMO5, CRNN, LCE5A, CRCT1, HRNR,
LCE4A, LCE1F, LCE2A, KPRP, RNF115, ANKRD35, COPS9, MORC1, RBM6, LOC100505817, EFL1P1, MIR548Q, TSPAN7, MFGE8, TTR, RBM44, TWIST2, LOC100652770, FLJ43879, MEP1B, WBP11P1, ILKAP, KLHL30, DSG1, KLHL14,
DSG3, DTNA, SLC39A6, ELP2, SLC35E2B, MMP23B, GPC1, PRUNE1, NTRK3, PAPSS2, DTYMK, ING5, MIR4786, PIK3C3, MAPRE2, VPS45, ANKMY1, NOL4, MRPS21, MET, GRM4, SPRR2G, SPRR2F, SPRR2C, LELP1,
PRR9, LORICRIN, MIR4269, PGLYRP3, MIR2467, PGLYRP4, S100A7, S100A7P3, S100A7A, S100A8, S100A12, TDRKH, FUT8, MIR4440, SPRR3, SPRR4, SPRR1A, SPRR1B, SPRR2E, SPRR2D, SPRR2A, SPRR2B, LCE6A, SMCP, IVL,
LCE1B, LCE1A, SNORD58A, SNORD58C, SNORD58B, RPL17, MIR1539, PDZK1, SNX27, C18orf32, RPL17-C18orf32, LOC728989, TPTE2P1, LCE1C, TPGS2, ASXL3, MIR4318, KC6, ACAA2, SCARNA17, KREMEN1, HAPLN3, MIR4743, ACAN, DSG2,
TAS2R19, MIR5583-2, MIR5583-1, NBPF14, SYT4, ZNF365, MMP23A, PSMB4, NUTM2A-AS1, KIF1A, CFL1P1, BOK-AS1, DSG4, LOC100131655, C18orf54, STARD6, ZNF236, PSTPIP2, SLC14A1, LCE2B, GJA5, FBXO15, TIMM21, BCL9, MIR4744,
KDM5D, OTOS, CDC42BPA, MIR548AV, LCE3D, FARS2, BTBD1, SHLD2, RAMP1, HAUS1, PEX19, SERPINB13, SERPINB12, SERPINB2, HMSD, VPS4B, KDSR, SERPINB7, ZBTB7C, C18orf63, CYB5A, SERPINB3, CDH19, CNDP1, ZNF407-AS1,
TSHZ1, PTGR3, CNDP2, FARP2, AQP12B, AQP12A, LINC00908, ZNF397, ZSCAN30, ARK2N, TXNL1, SNORA37, POLI, LIPG, NICOL1, ASPNAT, DYNAP, MIR4319, FECH, NARS1, MC4R, BOD1L2, ST8SIA3, SLC75A1, SH3BP2,
EPG5, SNED1, SLC66A2, HDHD2, TXNL4A, HSBP1L1, RORC, MXD4, HAUS3, MIR4800, HTT-AS, LRPAP1, GALR1, HGFAC, RPS4Y2, LOC100133461, LCE2C, MIR3591, MIR122, CCDC68, SMAD7, RAB27B, LCE3E, KIAA1328, ADRA2C,
MIR3661, PMAIP1, LOC100505549, UBE2F, SERPINB4, MLPH, UBE2F-SCLY, ATP5F1A, LOC400654, SMIM21, SERPINB10, MIR5011, MIR943, RTTN, ZCCHC2, TRIML1, DSEL, DIPK1C, CDH20, MIR4268, CHPF, TMEM198, MIR3132, LOC100505474, MIR3131,
WNT6, WNT10A, CYP27A1, SLC23A3, PRKAG3, ASIC4, DNPEP, CRYBA2, ABCB6, CFAP65, ZFAND2B, DES, IHH, LOC100129175, FEV, GMPPA, RETREG2, SPEG, LINC00608, MIR375, CDK5R2, MIR153-1, RESP18, STK16, DNAJB2,
GLB1L, ANKZF1, ATG9A, PTPRN, TUBA4A, TUBA4B, TTLL4, CNOT9, STK36, RNF25, SLC11A1, VIL1, CTDSP1, MIR26B, PLCD4, ZNF142, USP37, BCS1L, SMAD2, SIGLEC15, ULK4, CFAP53, CXXC1, MBD1, NOP14-AS1,
NOP14, GRK4, ELOA3BP, ELOA2, ELOA3DP, ELOA3P, POLN, SALL3, LINC00955, LINC01587, IER3IP1, DOK7, RGS12, MSX1, LYAR, OTOP1, TMEM128, KPLCE, ZBTB49, ZNF532, SLC35E2A, CDK11A, CDK11B, LETM1, LMAN1,
GRP, RAX, SERPINB5, AKAP13, NELFA, SCARNA22, CCDC178, PPIAL4E, PASK, ZNF516, SLC4A3, OBSL1, INHA, STK11IP, NHEJ1, CXCR2, CXCR1, CATIP, TMBIM1, MIR4320, ADD1, TNIP2, FARSB, LINC00624, CYTL1,
PPP2CA, ZNF592, SLC7A5P2, DYTN, SLC28A1, OACYLP, CPLX4, FAM193A, CYTOR, CBLN2, PHLPP1, LOC339298, ARK2C, LOC400655, CNPPD1, CD226, GPBAR1, AAMP, PNKD, CXCR2P1, RUFY4, RUNX1, LINC-ROR, SKA1, FGFR3,
ONECUT2, RNF4, MOGAT1, ARNT, MSANTD1, NSD2, NSG1, DYM, STX18, PAX3, MBD2, SERPINB8, MOCOS, CDH7, ARPC2, FCGBP, RPL37A, IGFBP5, RNF152, MIR4529, KCNE4, CFAP99, LRRFIP1, HTT, S100A9,
PIAS2, FAM86EP, ACSL3, ATP8B1, SEC11C, RELCH, ZNF407, TNS1, IGFBP2, TNP1, SGPP2, ATP9B, NFATC1, LRPPRC, HOMER2, RIT2, ST8SIA5, TM2D3, EPHA4, ATAD1, ALPK2, PECR, TMEM169, LINC01963, XRCC5,
DUSP22, GAREM1, SCG2, ZFYVE28, LOC100505776, TMX3, TARS3, LINS1, ALDH1A3, ASB7, MIR105-2, MIR105-1, MIR767, EVC2, ATIC, FN1, SOCS6, MRPL44, SERPINE2, CCL20, SLC19A3, MST1L, KATNAL2, H3P6, MIR5702,
MECP2, AP1S3, WDFY1, OR4F15, OR4F6, LOC646736, NBPF15, LOC100507472, GABRQ, NRG1, MFF, MIR5703, TNFRSF11A, TM4SF20, SLC19A4P, LOC100130451, SMARCAL1, AGBL1, DDX3Y, MIR924HG, MIR3202-2, MIR3202-1, MIR718, IRAK1, L1CAM,
SPATA41, OR4F13P, MST1P2, SELENOS, SNRPA1, LINC00305, IRS1, FATE1, TTC23, COL4A3, TAS2R43, RAPGEF1, DAW1, VWC2L-IT1, MAGEA8, FAM124B, CUL3, MAGEA1, ZNF275, TMEM187, BGN, SNORA70, RPL10, DNASE1L1, TAFAZZIN,
SLC10A3, ATP6AP1, GDI1, FAM50A, LAGE3, PLXNA3, BRCC3, MTCP1, CMC4, FUNDC2, RAB39B, CCDC102B, CERS3, CLIC2, TCF4, DNM1P46, RPRD1A, LYSMD4, CETN2, MAGEA3, VMA21, GPR50, MIR4330, CNGA2, LRRC28,
AGFG1, SLC15A5, GRIA3, BARD1, DIRC3, VWC2L, MTM1, MTMR1, MIR2114, EOLA2-DT, IDS, MIR4439, LINC00924, HMGB3, SSR4, PDZD4, HCFC1, AVPR2, NAA10, RENBP, ARHGAP4, CTAG2, MEF2A, LOC151484, GPR55,
MIR548F2, MIR452, MAGEA4, CHSY1, MAGEA10, MAGEA12, SERPINB11, SMIM9, SPHKAP, MIR4776-2, MIR4776-1, LINC00607, CTDP1, ARHGAP24, EOLA1-DT, EOLA1, EOLA2, CROCCP2, LETR1, ZFP92, DUSP9, OPN1LW, IDH3G, PLXNB3, SRPK3,
PNCK, BCAP31, ABCD1, G6PD, FAM3A, IKBKG, SNORA36A, MIR664B, SNORA56, SNORD82, SNORA75, SNORD20, SPATA3, B3GNT7, SPATA3-AS1, PTMA, PSMD1, HTR2B, LINC00471, MIR1471, COPS7B, NPPC, PDE6D, C2orf72, TEX44,
MRO, LOC151475, CAB39, NYAP2, PIGN, BAGE, MAGEA5P, LOC100533997, SYNM, RHBDD1, SLC6A8, CD99L2, LOC643542, CCNQ, TREX2, NR2F2, MIR1469, CTIF, DKC1, MIR4777, NUCLEOLIN, ARMC9, GABRE, CSAG1, PGPEP1L,
MIR4714, PASD1, PRRG3, NBPF1, SETBP1, TMEM185A, MAGEA11, ALPP, FHOD3, FMR1, FMR1-AS1, MAPK4, MGST2, ITM2C, TEX28, TKTL1, EMD, F8, DOCK10, ECEL1, MREG, ARRDC4, GAB3, MSL3B, HJURP,
NEU2, SLC16A14, SPP2, LRRK1, ABCA12, FAM169BP, ECEL1P2, FMR1NB, PRH1-PRR4, OPN1MW, OPN1MW2, SPATA8, TIGD1, EIF4E2, CHRNG, CHRND, MIR5001, ALPI, SNORC, EFHD1, NMUR1, LOC100286922, SCARNA5, SCARNA6, SAG,
COL4A4, LINC01630, MEX3C, IKZF2, MPP1, IMPA2, ATP2B3, VBP1, ARL4C, SLITRK4, LINC02249, KCNJ13, GIGYF2, EGR2, ADO, SP100, UGT1A1, USP40, ATG16L1, ME2, DNAJB3P, FBXO36, SP140, ANKRD11, SPANXB1,
LOXHD1, MCTP2, NETO1, NRBF2, DGKD, MAGEA6, SPANXC, LDOC1, MAGEC3, AGMO, MIR548I4, MARCHF4, HAUS7, OPCML, UBL4A, UBE2NL, MAGEC2, NGEF, SP110, TMEM26, TRIP12, LINC00632, SOX3, CDR1, SPANXN4,
MIR890, MIR891B, MIR888, RTKN2, MIR891A, MIR510, MIR509-2, MIR509-1, MIR509-3, MIR506, MIR514B, MIR507, MIR508, PARGP1, SLITRK2, GOLGA6L4, INPP5D, LY86-AS1, HERC4, SIRT1, DNAJC12, SUPV3L1, SRGN, VPS26A, DLG5-AS1,
MAGEC1, PBLD, HNRNPH3, ATOH7, COMTD1, VDAC2, SAMD8, MIR892A, MIR892B, RPS24, POLR3A, AUTS2, CABCOCO1, SPANXN3, PRSS56, CDK1, DIS3L2, ELAC1, UGT1A8, UGT1A9, UGT1A4, UGT1A5, UGT1A6, UGT1A7, UGT1A3,
UGT1A10, TACR2, NEUROG3, FAM241B, DDX21, KIFBP, HK1, SNORD98, CCAR1, SPANXD, DNA2, SLC25A16, DUSP13B, HDAC4, LINC00856, CHRFAM7A, MIR514A3, MIR514A2, BCL2, MBP
